Organism: Mus musculus
Source: Gene Ontology annotations
Aspect: biological process
Evidence codes: IEA electronic annotation; ISO sequence orthology; ISS sequence or structural similarity

Genes annotated directly (1):
- Bmp4 (bone morphogenetic protein 4): involved in, ISS; IEA; ISO

GO term: negative regulation of metanephric comma-shaped body morphogenesis
Any process that stops, prevents, or reduces the frequency, rate or extent of metanephric comma-shaped body morphogenesis.
Identifier: GO:2000007
Parent terms: is a negative regulation of developmental process; is a regulation of metanephric comma-shaped body morphogenesis
Regulates: negatively regulates metanephric comma-shaped body morphogenesis
